Organism: Mus musculus
Source: miEAA, GO Annotations indirect mature

microRNAs (13):
mmu-let-7b-5p, mmu-miR-149-5p, mmu-miR-19b-3p, mmu-miR-329-3p, mmu-miR-362-3p, mmu-miR-466f-3p, mmu-miR-466h-5p, mmu-miR-466i-3p, mmu-miR-466j, mmu-miR-466m-3p, mmu-miR-466m-5p, mmu-miR-466o-3p, mmu-miR-669m-5p

microRNA set: creatine:sodium symporter activity (GO:0005309)
